# Rescinnamin

Organism: Homo sapiens
Source: DSigDB
Evidence: approved drug, ChEMBL activity

Targets (3):
- GMNN (geminin DNA replication inhibitor): Potency 5804.8 nM; Potency 18356.4 nM
- EHMT2 (euchromatic histone lysine methyltransferase 2): Potency 8912.5 nM
- KDM4A (lysine demethylase 4A): Potency 28183.8 nM
